Organism: Homo sapiens
Source: miEAA, miRTarBase mature

microRNAs (3):
hsa-miR-182-5p hsa-miR-30e-5p hsa-miR-877-5p

microRNA set: ATP5O
